Organism: Homo sapiens
Source: DISEASES (Jensen lab), knowledge channel; confidence from 1 to 5

Genes annotated directly (1):
- IDS (iduronate 2-sulfatase): confidence 5, MedlinePlus

Term: mucopolysaccharidosis II
A mucopolysaccharidosis characterized by a deficiency of the lysosomal enzyme iduronate sulfatase.
Identifier: DOID:12799
Synonyms: deficiency of iduronate-2-sulphatase; Hunter's syndrome; Hunter syndrome; Hunter syndrome, gargoylism; I2S Deficiency; IDS deficiency
Parent terms: is a mucopolysaccharidosis; is a X-Linked Intellectual Developmental Disorders
